# procollagen-proline 4-dioxygenase complex

Organism: Xenopus tropicalis
Source: Gene Ontology annotations
Aspect: cellular component
Evidence codes: IBA biological aspect of ancestor

A protein complex that catalyzes the formation of procollagen trans-4-hydroxy-L-proline and succinate from procollagen L-proline and 2-oxoglutarate, requiring Fe2+ and ascorbate. Contains two alpha subunits that contribute to most parts of the catalytic sites, and two beta subunits that are identical to protein-disulfide isomerase.

Genes annotated directly: part of, IBA (4):
- p4ha1 (prolyl 4-hydroxylase, alpha polypeptide 1)
- p4ha3 (prolyl 4-hydroxylase subunit alpha 3)
- LOC100492280 (prolyl 4-hydroxylase subunit alpha-1)
- p4ha2 (prolyl 4-hydroxylase, alpha polypeptide 2)

Identifier: GO:0016222
Parent terms: is a endoplasmic reticulum protein-containing complex; is a oxidoreductase complex
